Transcription factor: HOXB2 (homeobox B2)
Species: Homo sapiens
Database: ChEA3, GTEx co-expression library
Content: the 300 genes whose expression follows the factor's most closely across GTEx samples

Co-expressed genes (298):
HOXB4, HOXB3, HOXA4, MYL6, HOXA2, TGFB1I1, SMTN, HOXA3, LIMS2, MRGPRF, RBPMS, KCNMB1, STON1, WWTR1, SYNM, PARVA, ITGA1, DHX35, PDLIM7, ILK, SEMA3A, MYLK, PGM5, FOXF2, TEAD3,
KANK2, ANTXR2, FOXF1, ACTN1, CALD1, CCDC102A, TTC23, PPP1R12A, NRP2, SRF, MEIS1, CCDC69, RRAS, HOTAIRM1, ROR2, HAND2, EML1, FENDRR, CNN1, FOXP1, HS1BP3, PLEKHO1, BTC, FOXP2, TRIOBP,
EMILIN1, ADAM33, SYDE1, RAP1A, KCNQ4, BAG2, DDR2, TACR2, TNFSF12, MARVELD1, ATP2B4, CORO1C, PIEZO1, ATF4, ANKS1A, MYH11, PALLD, LZTS2, UNC45A, ACTG2, MYOCD, TUBB6, PDE5A, KITLG, ARHGAP10,
HAND2-AS1, FERMT2, EHD2, ABL1, CACNA1H, NME4, MSRB3, LPP, MYL9, CAVIN1, PDZRN3, KIF7, HOXB-AS1, COL6A2, DPYSL3, ZNF503, TLN1, S1PR3, LMOD1, ZNF219, VCL, TSPAN2, SELENOM, TEAD2, DPT,
MRGPRF-AS1, STON1-GTF2A1L, NKX6-1, HOXB-AS3, COL4A2, COL6A1, UBE2Q2, SLC29A1, GPC4, SSC5D, PLA2G2C, GJC1, LINC00857, PELO, RAB34, MAF1, ADH5, DES, GTF2A1L, SERTAD4-AS1, SPOP, ADAMTS9-AS1, SORBS1, ABCC1, TMEM109,
EPHA7, JPH2, TBC1D1, BOC, ANO6, STX2, PGM5P4-AS1, CPXM2, LAMA4, MYADM, GLP2R, PTGFRN, FGL2, PDLIM4, SYDE2, LBR, CLMP, SLMAP, PPP1R12B, TES, SEMA3C, EHBP1L1, COL4A6, COMMD6, PPP1R12C,
TNRC18, PRICKLE2, FAM138B, CACNA1C, FBXL12, DMPK, HMG20B, SCMH1, MICA, RSPO3, HDAC7, TPCN2, SETD1B, DORIP1, NT5DC3, CRTAP, NKX3-2, SOD3, RRP8, AIDA, NIBAN1, LINC01695, ERVFRD-1, DCHS1, METTL24,
FBXO30, OSBPL5, ARMC9, AFAP1, MYO1C, PKIG, CSRP1, TPBG, DVL3, GOLPH3, COL4A5, RBMS1, TOR1AIP1, LRRFIP1, MED22, SACK1D, WNT5B, PACERR, ADAMTSL4, SEPTIN10, ADAMTSL1, ARHGEF25, SLC12A4, DAPK3, RTL3,
BMPR1A, GUCY1A1, GEM, ZEB1, SPEG, CNTNAP3B, TRIM47, MUS81, CBY1, BMP1, RASSF3, WDR1, SEMA3E, RNF216-IT1, MAMDC2, PRUNE2, PHF19, ATL3, PCSK7, TPM1, TCF7L1, EFEMP2, MOB2, MANBAL, NFATC4,
KIAA0319L, HSPG2, YWHAE, DCP1B, SLC4A7, TRMT61A, F2RL2, RYK, RTL8B, MXRA7, ESYT1, RAB23, LINC01798, SVIL, CCDC107, CC2D2A, ANGPTL1, KCNMA1, BLVRA, SUPT20HL1, PPP1CB, KLHL42, HMCN1, AOC3, LRRN4CL,
FBXL22, ESYT2, MTAP, USP3-AS1, SIRT3, NTN1, CUEDC1, RSU1, SAE1, USP12, LANCL2, PRKCZ, ARHGEF26, COL15A1, LCMT1, SZRD1, LAMA5, LAMB2, AKT1, CYSLTR1, GBP2, DNAJC13, BCHE, MLST8, DIAPH2,
BRK1, DEFB124, ACTN1-DT, SNX9, SMC2-DT, TPD52L2, TMEM9B, ADAMTSL3, A2M-AS1, PLEKHA8P1, PFN1, OSR1, AAR2, SAMD12, DENND2B, HMGN4, FAM114A1, TACC1, SYNPO2, BEX2, LSM11, MAFK, CLCN3
